positive regulation of protein metabolic process (GO:0051247)
Caenorhabditis elegans, WormEnrichr library GO Biological Process GeneRIF Predicted zscore

Set type: genes predicted for the term from their co-expression with genes already linked to it

Genes (200):
abts-3, ace-2, acy-3, aex-3, apa-2, atgp-1, B0198.3, bam-2, bar-1, bug-1, C14A4.12, C26D10.6, C34F6.10, camt-1, cca-1, cccp-1, cdh-1, ceh-18, cest-26, cfi-1, ckr-2, cla-1, clip-1, cpna-5, daf-4,
daf-5, deb-1, dep-1, dgk-1, dgk-5, DH11.5, dlk-1, dmsr-8, dnbp-1, dyc-1, dyn-1, egl-10, egl-15, egl-19, egl-2, egl-44, egl-8, eps-8, exc-5, exc-7, F13D2.1, F21D12.3, F28C1.3, F28E10.1, F32B5.7,
F43B10.1, fdgt-1, fln-2, fmil-1, frm-3, gap-1, gbb-1, gei-1, gfrl-1, glt-4, gpa-7, gpcp-1, H10E21.5, H11E01.3, hda-4, hif-1, hir-1, hlb-1, hlh-30, ida-1, ilcr-1, inx-1, jac-1, jnk-1, jph-1,
K02A6.3, K05F1.6, K09F5.6, kcc-2, kin-1, kin-2, kin-29, klc-2, klp-4, lec-3, lev-10, lfi-1, lgc-39, lim-9, lin-14, lin-18, lin-2, lin-59, madd-2, marc-5, max-1, mca-3, mef-2, mgl-2, mig-39,
mlk-1, mpz-1, mrp-1, ncr-1, ncs-2, ncx-2, nep-11, nep-2, nep-21, nhr-88, nhx-4, nkb-1, nlg-1, nlr-1, nrx-1, olrn-1, pan-1, par-1, pde-1, pde-4, pde-6, pdfr-1, pes-7, pitp-1, plc-1,
plx-2, pry-1, ptl-1, ptp-1, ptp-3, qui-1, rbc-1, rbf-1, rgs-6, rhgf-1, rig-3, rig-6, rpm-1, rpy-1, rskn-2, sad-1, saeg-1, sem-4, shn-1, sipa-1, slo-1, slo-2, sma-9, soc-2, spv-1,
sup-37, syd-1, syg-1, T12A7.2, T13H5.1, T23F2.2, T28D6.4, tax-6, tmc-1, tom-1, tpa-1, trk-1, tub-2, twk-2, unc-10, unc-103, unc-104, unc-13, unc-14, unc-16, unc-2, unc-33, unc-36, unc-41, unc-43,
unc-44, unc-49, unc-53, unc-64, unc-68, unc-7, unc-70, unc-73, unc-79, unc-80, unc-82, unc-83, unc-9, vab-19, vhp-1, wdfy-3, wdr-62, xbx-5, Y43F8C.3, Y54G2A.26, Y64G10A.7, ZC190.4, zfh-2, zfp-1, zoo-1
